Organism: Homo sapiens
Source: Enrichr library DisGeNET
Set type: genes associated with a disease
Resource: https://www.disgenet.org

Genes (125):
- ACP1 (acid phosphatase 1)
- ACSL3 (acyl-CoA synthetase long chain family member 3)
- ADSL (adenylosuccinate lyase)
- AHCY (adenosylhomocysteinase)
- ALDH18A1 (aldehyde dehydrogenase 18 family member A1)
- ALDH6A1 (aldehyde dehydrogenase 6 family member A1)
- ALS2 (alsin Rho guanine nucleotide exchange factor ALS2)
- ANKRD11 (ankyrin repeat domain 11)
- AP1S2 (adaptor related protein complex 1 subunit sigma 2)
- ASPH (aspartate beta-hydroxylase)
- ATP7A (ATPase copper transporting alpha)
- AUTS2 (activator of transcription and developmental regulator AUTS2)
- B3GALT6 (beta-1,3-galactosyltransferase 6)
- B4GALT7 (beta-1,4-galactosyltransferase 7)
- BCAP31 (B cell receptor associated protein 31)
- BMP4 (bone morphogenetic protein 4)
- BMPR1A (bone morphogenetic protein receptor type 1A)
- C2CD3 (C2 domain containing 3 centriole elongation regulator)
- CASK (calcium/calmodulin dependent serine protein kinase)
- CAV1 (caveolin 1)
- CHRNA1 (cholinergic receptor nicotinic alpha 1 subunit)
- CHRNA7 (cholinergic receptor nicotinic alpha 7 subunit)
- CHRND (cholinergic receptor nicotinic delta subunit)
- CHRNG (cholinergic receptor nicotinic gamma subunit)
- COX7B (cytochrome c oxidase subunit 7B)
- CRK (CRK proto-oncogene, adaptor protein)
- CTDP1 (CTD phosphatase 1)
- DGCR (DiGeorge syndrome chromosome region)
- DIS3L2 (DIS3 like 3'-5' exoribonuclease 2)
- DNMT3B (DNA methyltransferase 3 beta)
- DPYS (dihydropyrimidinase)
- ELN (elastin)
- ERF (ETS2 repressor factor)
- ERMARD (ER membrane associated RNA degradation)
- ETFA (electron transfer flavoprotein subunit alpha)
- ETFB (electron transfer flavoprotein subunit beta)
- ETFDH (electron transfer flavoprotein dehydrogenase)
- EXT1 (exostosin glycosyltransferase 1)
- FBLN5 (fibulin 5)
- FBXL4 (F-box and leucine rich repeat protein 4)
- FGFR1 (fibroblast growth factor receptor 1)
- FGFR2 (fibroblast growth factor receptor 2)
- FGFR3 (fibroblast growth factor receptor 3)
- FIBP (FGF1 intracellular binding protein)
- FLNA (filamin A)
- FMR1 (fragile X messenger ribonucleoprotein 1)
- FOXP2 (forkhead box P2)
- FRA16E (fragile site, distamycin A type, rare, fra(16)(p12.1))
- G6PC3 (glucose-6-phosphatase catalytic subunit 3)
- GCDH (glutaryl-CoA dehydrogenase)
- GH1 (growth hormone 1)
- GHR (growth hormone receptor)
- GLB1 (galactosidase beta 1)
- GP1BB (glycoprotein Ib platelet subunit beta)
- HCCS (holocytochrome c synthase)
- HDAC4 (histone deacetylase 4)
- HDAC8 (histone deacetylase 8)
- HECW2 (HECT, C2 and WW domain containing E3 ubiquitin protein ligase 2)
- HIBCH (3-hydroxyisobutyryl-CoA hydrolase)
- HIVEP2 (HIVEP zinc finger 2)
- HPSE2 (heparanase 2 (inactive))
- HSD17B4 (hydroxysteroid 17-beta dehydrogenase 4)
- IGF1 (insulin like growth factor 1)
- IGF1R (insulin like growth factor 1 receptor)
- IHH (Indian hedgehog signaling molecule)
- INSR (insulin receptor)
- ITCH (itchy E3 ubiquitin protein ligase)
- KCNK9 (potassium two pore domain channel subfamily K member 9)
- KDM6A (lysine demethylase 6A)
- KIF4A (kinesin family member 4A)
- KIF7 (kinesin family member 7)
- KLF13 (KLF transcription factor 13)
- L1CAM (L1 cell adhesion molecule)
- LAS1L (LAS1 like ribosome biogenesis factor)
- LBR (lamin B receptor)
- LMBR1 (limb development membrane protein 1)
- LRP2 (LDL receptor related protein 2)
- MANBA (mannosidase beta)
- MAPT (microtubule associated protein tau)
- MRPS16 (mitochondrial ribosomal protein S16)
- NALCN (sodium leak channel, non-selective)
- NDUFB11 (NADH:ubiquinone oxidoreductase subunit B11)
- NSUN2 (NOP2/Sun RNA methyltransferase 2)
- NUP214 (nucleoporin 214)
- PAFAH1B1 (platelet activating factor acetylhydrolase 1b regulatory subunit 1)
- PAX3 (paired box 3)
- PDE6D (phosphodiesterase 6D)
- PEPD (peptidase D)
- PEX12 (peroxisomal biogenesis factor 12)
- PEX5 (peroxisomal biogenesis factor 5)
- PITX2 (paired like homeodomain 2)
- POLE (DNA polymerase epsilon, catalytic subunit)
- PPARG (peroxisome proliferator activated receptor gamma)
- PPP1R3A (protein phosphatase 1 regulatory subunit 3A)
- PRRT2 (proline rich transmembrane protein 2)
- PTPN11 (protein tyrosine phosphatase non-receptor type 11)
- RAF1 (Raf-1 proto-oncogene, serine/threonine kinase)
- RNF135 (ring finger protein 135)
- RNF168 (ring finger protein 168)
- RPL10 (ribosomal protein L10)
- RPS17 (ribosomal protein S17)
- RSPRY1 (ring finger and SPRY domain containing 1)
- SATB2 (SATB homeobox 2)
- SNIP1 (Smad nuclear interacting protein 1)
- SOX11 (SRY-box transcription factor 11)
- SSR4 (signal sequence receptor subunit 4)
- TALDO1 (transaldolase 1)
- TBX1 (T-box transcription factor 1)
- TBX15 (T-box transcription factor 15)
- THOC6 (THO complex subunit 6)
- TMCO1 (transmembrane and coiled-coil domains 1)
- TRARG1 (trafficking regulator of GLUT4 (SLC2A4) 1 (gene/pseudogene))
- TRPV4 (transient receptor potential cation channel subfamily V member 4)
- TWIST1 (twist family bHLH transcription factor 1)
- UBE2A (ubiquitin conjugating enzyme E2 A)
- VPS13B (vacuolar protein sorting 13 homolog B)
- VWF (von Willebrand factor)
- WAC (WW domain containing adaptor with coiled-coil)
- WNT10A (Wnt family member 10A)
- XRCC4 (X-ray repair cross complementing 4)
- YWHAE (tyrosine 3-monooxygenase/tryptophan 5-monooxygenase activation protein epsilon)
- ZDHHC15 (zDHHC palmitoyltransferase 15)
- ZEB2 (zinc finger E-box binding homeobox 2)
- ZIC2 (Zic family zinc finger 2)
- ZMYND11 (zinc finger MYND-type containing 11)

Gene set: Congenital anomaly of face
